Organism: Xenopus laevis
Source: Alliance of Genome Resources disease annotations
Evidence codes: IEA electronic annotation

Associated genes (2):
- tnf.L (tumor necrosis factor L homeolog): marker via orthology, IEA based on TNF (Hsa)
- tnf.S (tumor necrosis factor S homeolog): marker via orthology, IEA based on TNF (Hsa)

Disease: periventricular leukomalacia
Degeneration of white matter adjacent to the CEREBRAL VENTRICLES following cerebral hypoxia or BRAIN ISCHEMIA in neonates. The condition primarily affects white matter in the perfusion zone between superficial and deep branches of the MIDDLE CEREBRAL ARTERY. Clinical manifestations include VISION DISORDERS; CEREBRAL PALSY; PARAPLEGIA; SEIZURES; and cognitive disorders. (From Adams et al., Principles of Neurology, 6th ed, p1021; Joynt, Clinical Neurology, 1997, Ch4, pp30-1)
Identifier: DOID:13088
Synonyms: Cystic Periventricular Leukomalacia; cystic periventricular leukomalacias; Neonatal Cerebral Leukomalacia; Periventricular Encephalomalacia; Periventricular Encephalomalacias; Periventricular Leucomalacia
Parent terms: is a encephalomalacia; is a cerebrovascular disease; is a Premature Infant Diseases
